monogenic
Homo sapiens, Harmonizome dataset GeneRIF Biological Term Annotations

Set type: biological term
Association: gene-biological term associations from literature-supported statements describing functions of genes
Measurement: association by literature curation

Genes (49):
- ACVR2B (activin A receptor type 2B)
- ADIPOQ (adiponectin, C1Q and collagen domain containing)
- APOB (apolipoprotein B)
- APOM (apolipoprotein M)
- B3GLCT (beta 3-glucosyltransferase)
- BAG3 (BAG cochaperone 3)
- C9orf72 (C9orf72-SMCR8 complex subunit)
- CEL (carboxyl ester lipase)
- CHGA (chromogranin A)
- CYP1B1 (cytochrome P450 family 1 subfamily B member 1)
- CYP21A2 (cytochrome P450 family 21 subfamily A member 2)
- DNAJC3 (DnaJ heat shock protein family (Hsp40) member C3)
- FOXP3 (forkhead box P3)
- GCK (glucokinase)
- GJB2 (gap junction protein beta 2)
- HAMP (hepcidin antimicrobial peptide)
- HBB (hemoglobin subunit beta)
- HJV (hemojuvelin BMP co-receptor)
- HNF1A (HNF1 homeobox A)
- HNF1B (HNF1 homeobox B)
- HNF4A (hepatocyte nuclear factor 4 alpha)
- IAPP (islet amyloid polypeptide)
- IL7 (interleukin 7)
- INS (insulin)
- KANSL1 (KAT8 regulatory NSL complex subunit 1)
- KCNQ2 (potassium voltage-gated channel subfamily Q member 2)
- LACC1 (laccase domain multifunctional purine nucleosidase 1)
- MAFA (MAF bZIP transcription factor A)
- MAPT (microtubule associated protein tau)
- MC3R (melanocortin 3 receptor)
- MC4R (melanocortin 4 receptor)
- NEUROD1 (neuronal differentiation 1)
- NLRP3 (NLR family pyrin domain containing 3)
- NOD2 (nucleotide binding oligomerization domain containing 2)
- NOTCH3 (notch receptor 3)
- PARK7 (Parkinsonism associated deglycase)
- PAX2 (paired box 2)
- PDX1 (pancreatic and duodenal homeobox 1)
- POLG (DNA polymerase gamma, catalytic subunit)
- PRKN (parkin RBR E3 ubiquitin protein ligase)
- PROS1 (protein S)
- PSTPIP1 (proline-serine-threonine phosphatase interacting protein 1)
- SCN2A (sodium voltage-gated channel alpha subunit 2)
- SHANK3 (SH3 and multiple ankyrin repeat domains 3)
- SLC2A1 (solute carrier family 2 member 1)
- WNK3 (WNK lysine deficient protein kinase 3)
- WNT10B (Wnt family member 10B)
- ZIC3 (Zic family zinc finger 3)
- ZNF644 (zinc finger protein 644)
